# positive regulation of activated CD8-positive, alpha-beta T cell apoptotic process

Organism: Sus scrofa
Source: Gene Ontology annotations
Aspect: biological process
Evidence codes: IEA electronic annotation

Any process that activates or increases the frequency, rate or extent of activated CD8-positive, alpha-beta T cell apoptotic process.

Genes annotated directly (1):
- CD274 (CD274 molecule): involved in, IEA

Identifier: GO:1905404
Synonyms: positive regulation of activated CD8-positive, alpha-beta T lymphocyte apoptotic process; positive regulation of activated CD8-positive, alpha-beta T-cell apoptotic process; positive regulation of activated CD8-positive, alpha-beta T-lymphocyte apoptotic process; up regulation of activated CD8-positive, alpha-beta T cell apoptotic process; up regulation of activated CD8-positive, alpha-beta T lymphocyte apoptotic process; up regulation of activated CD8-positive, alpha-beta T-cell apoptotic process
Parent terms: is a positive regulation of T cell apoptotic process; is a regulation of activated CD8-positive, alpha-beta T cell apoptotic process
Regulates: positively regulates activated CD8-positive, alpha-beta T cell apoptotic process
